# high pressure neurological syndrome

Organism: Homo sapiens
Source: Harmonizome dataset DISEASES Text-mining Gene-Disease Association Evidence Scores
Set type: disease
Association: gene-disease associations from automated text-mining of biomedical literature
Measurement: association by text-mining

Genes (11):
PGLYRP3, APEH, CACNA1H, NPEPPS, DHX9, GABBR1, GRIN2A, MGAM, CA4, HTR3A, TH
